# Retinol metabolism

Organism: Rattus norvegicus
Source: miEAA, KEGG mature

microRNAs (3):
- rno-miR-126a-3p
- rno-miR-126a-5p
- rno-miR-23b-3p
